extracellular exosome biogenesis
Mus musculus, Gene Ontology annotations

The assembly and secretion of an extracellular exosome, a membrane-bounded vesicle that is released into the extracellular region by fusion of the limiting endosomal membrane of a multivesicular body with the plasma membrane.

Identifier: GO:0097734
Synonyms: exosome assembly or secretion; exosome biogenesis; exosome production
Parent terms: is a extracellular vesicle biogenesis
Child terms with annotated genes: extracellular exosome assembly (1); exosomal secretion (5)
Aspect: biological process
Evidence codes: IEA electronic annotation; IMP mutant phenotype; ISO sequence orthology

Genes annotated directly (2):
- Pdcd6ip (programmed cell death 6 interacting protein): involved in, IMP PMID:25686249
- Atp13a2 (ATPase type 13A2): involved in, IEA; ISO

Further genes annotated to more specific terms (6):
Steap3 Rab27a Cd34 Tsg101 Rab11a Cops5
